Disease: Microcolon
Species: Rattus norvegicus
Database: Rat Genome Database disease ontology annotations
Identifier: DOID:9003908
Parent terms: is a intestinal obstruction
Evidence codes: ISO sequence orthology

Genes annotated directly (2):
- Actg2 (actin gamma 2, smooth muscle): ISO from ClinVar PMID:25741868
- Lmod1 (leiomodin 1): ISO from ClinVar PMID:28292896
